Organism: Homo sapiens
Source: miEAA, MirGeneDB node family precursor

microRNAs (7):
hsa-mir-1251 hsa-mir-325 hsa-mir-340 hsa-mir-3613 hsa-mir-483 hsa-mir-671 hsa-mir-675

microRNA set: Theria
